# cysteine-type deubiquitinase activity (GO:0004843)

Organism: Rattus norvegicus
Source: miEAA, GO Annotations indirect mature

microRNAs (1):
rno-miR-130b-3p
